Organism: Homo sapiens
Source: Harmonizome dataset DisGeNET Gene-Disease Associations
Set type: disease
Association: gene-disease associations curated from genetic association studies
Measurement: genetic association by data aggregation from genome-wide association and other genetic association studies

Genes (9):
- ARG1 (arginase 1)
- LRP6 (LDL receptor related protein 6)
- NPY (neuropeptide Y)
- UGT1A1 (UDP glucuronosyltransferase family 1 member A1)
- UGT1A10 (UDP glucuronosyltransferase family 1 member A10)
- UGT1A4 (UDP glucuronosyltransferase family 1 member A4)
- UGT1A6 (UDP glucuronosyltransferase family 1 member A6)
- UGT1A7 (UDP glucuronosyltransferase family 1 member A7)
- UGT1A8 (UDP glucuronosyltransferase family 1 member A8)

Gene set: Familial Cervical Artery Dissection
Link: https://www.disgenet.org/browser/0/1/0/C4755308
